WP_SIGNALING_LIPIDS
Homo sapiens, MSigDB 2026.2.Hs, WikiPathways

Signaling lipids

Exact source: WP5584

Members (27):
- CYP7B1 (cytochrome P450 family 7 subfamily B member 1)
- ALOX12 (arachidonate 12-lipoxygenase, 12S type)
- GPX4 (glutathione peroxidase 4)
- CBR1 (carbonyl reductase 1)
- FADS2 (fatty acid desaturase 2)
- CYP4F2 (cytochrome P450 family 4 subfamily F member 2)
- ALOX15 (arachidonate 15-lipoxygenase)
- LTC4S (leukotriene C4 synthase)
- CYP27A1 (cytochrome P450 family 27 subfamily A member 1)
- PRXL2B (peroxiredoxin like 2B)
- PTGES (prostaglandin E synthase)
- CYP2C9 (cytochrome P450 family 2 subfamily C member 9)
- LTA4H (leukotriene A4 hydrolase)
- MT-CO1 (mitochondrially encoded cytochrome c oxidase I)
- CYP2B6 (cytochrome P450 family 2 subfamily B member 6)
- TBXAS1 (thromboxane A synthase 1)
- PLA2G1B (phospholipase A2 group IB)
- EPHX2 (epoxide hydrolase 2)
- PLA1A (phospholipase A1 member A)
- PTGDS (prostaglandin D2 synthase)
- PLCB1 (phospholipase C beta 1)
- HPGD (15-hydroxyprostaglandin dehydrogenase)
- ALOX5 (arachidonate 5-lipoxygenase)
- CYP2C8 (cytochrome P450 family 2 subfamily C member 8)
- CYP8B1 (cytochrome P450 family 8 subfamily B member 1)
- PTGS2 (prostaglandin-endoperoxide synthase 2)
- CYP7A1 (cytochrome P450 family 7 subfamily A member 1)
